positive regulation of cyclin-dependent protein serine/threonine kinase activity
Homo sapiens, Gene Ontology annotations

Any process that activates or increases the frequency, rate or extent of CDK activity.

Identifier: GO:0045737
Parent terms: is a regulation of cyclin-dependent protein serine/threonine kinase activity; is a positive regulation of cell cycle; is a positive regulation of protein serine/threonine kinase activity; is a positive regulation of cyclin-dependent protein kinase activity
Aspect: biological process
Evidence codes: IDA direct assay

Genes annotated directly (2):
- PSMD10 (proteasome 26S subunit, non-ATPase 10): involved in, IDA PMID:11900540
- CCNY (cyclin Y): involved in, IDA PMID:19524571; IDA PMID:20059949
